Organism: Homo sapiens
Source: Harmonizome
Protein-protein interactions from low-throughput or high-throughput studies aggregated by Pathway Commons from the following databases: Reactome, NCI Pathways, PhosphoSite, HumanCyc, HPRD, PANTHER, DIP, BioGRID, IntAct, BIND, Transfac, MiRTarBase, Drugbank, Recon X, Comparative Toxicogenomics Database, and KEGG

PTN, UBC (SLC25A36; solute carrier family 25 (pyrimidine nucleotide carrier), member 36.  (NCBI Entrez Gene Database, 55186))
KDM1A, PRMT6, UBC (WBSCR27; Williams Beuren syndrome chromosome region 27. This gene encodes a protein belonging to ubiE/COQ5 methyltransferase family. The gene is deleted in Williams syndrome, a multisystem developmental disorder caused by the deletion of contiguous genes at 7q11.22-q11.23. [provided by RefSeq, Jul 2008] (NCBI Entrez Gene Database, 155368))
HSP90AA1, HSP90AB1, TOR1A (KLHL14; kelch-like family member 14.  (NCBI Entrez Gene Database, 57565))
UBC (KBTBD11; kelch repeat and BTB (POZ) domain containing 11.  (NCBI Entrez Gene Database, 9920))
APP, UBC, VKORC1 (JAGN1; jagunal homolog 1 (Drosophila). The protein encoded by this gene is a transmembrane protein. It functions in the early secretory pathway and is necessary for neutrophil differentiation and survival. Mutations in this gene result in severe congenital neutropenia. [provided by RefSeq, Oct 2014] (NCBI Entrez Gene Database, 84522))
NRF1 (IZUMO4; IZUMO family member 4.  (NCBI Entrez Gene Database, 113177))
ELAVL1 (C2orf68; chromosome 2 open reading frame 68.  (NCBI Entrez Gene Database, 388969))
UBC (GSTO2; glutathione S-transferase omega 2. The protein encoded by this gene is an omega class glutathione S-transferase (GST). GSTs are involved in the metabolism of xenobiotics and carcinogens. Four transcript variants encoding different isoforms have been found for this gene.[provided by RefSeq, Jul 2010] (NCBI Entrez Gene Database, 119391))
NRF1, UBC (LYSMD3; LysM, putative peptidoglycan-binding, domain containing 3.  (NCBI Entrez Gene Database, 116068))
PPP2CB (C22orf39; chromosome 22 open reading frame 39.  (NCBI Entrez Gene Database, 128977))
SMAD9 (ERVV-1; endogenous retrovirus group V, member 1.  (NCBI Entrez Gene Database, 147664))
ATXN1, HNF4A, NRF1 (SLC25A51; solute carrier family 25, member 51.  (NCBI Entrez Gene Database, 92014))
APP, HNF4A, IKBKG, MDFI (AVPI1; arginine vasopressin-induced 1.  (NCBI Entrez Gene Database, 60370))
UBC (RDH14; retinol dehydrogenase 14 (all-trans/9-cis/11-cis).  (NCBI Entrez Gene Database, 57665))
EGFR, RPLP1, UBC (ANKRD13B; ankyrin repeat domain 13B.  (NCBI Entrez Gene Database, 124930))
ATXN1, ONECUT1 (C2orf27B; chromosome 2 open reading frame 27B.  (NCBI Entrez Gene Database, 408029))
PPP1CA (GRXCR1; glutaredoxin, cysteine rich 1. This gene is one of 60 loci associated with autosomal-recessive nonsyndromic hearing impairment. This gene encodes a protein which contains GRX-like domains; these domains play a role in the S-glutathionylation of proteins and may be involved in actin organization in hair cells. [provided by RefSeq, Sep 2010] (NCBI Entrez Gene Database, 389207))
APP (HMGB4; high mobility group box 4.  (NCBI Entrez Gene Database, 127540))
ELAVL1, MAX, MYC, NRF1, TAF1 (SRD5A1; steroid-5-alpha-reductase, alpha polypeptide 1 (3-oxo-5 alpha-steroid delta 4-dehydrogenase alpha 1). Steroid 5-alpha-reductase (EC 1.3.99.5) catalyzes the conversion of testosterone into the more potent androgen, dihydrotestosterone (DHT). Also see SRD5A2 (MIM 607306).[supplied by OMIM, Mar 2008] (NCBI Entrez Gene Database, 6715))
CALM1, CALML3, PLSCR1, TRIP6, UBC (KIAA1683; KIAA1683.  (NCBI Entrez Gene Database, 80726))
APP, CTBP2, RPLP1, SRPK1, SUMO2, UBC (C15orf39; chromosome 15 open reading frame 39.  (NCBI Entrez Gene Database, 56905))
LRRK2, NRF1 (C5orf45; chromosome 5 open reading frame 45.  (NCBI Entrez Gene Database, 51149))
APP, EGFR, NEDD4, NRF1, UBC, UBQLN4 (ANKRD13D; ankyrin repeat domain 13 family, member D.  (NCBI Entrez Gene Database, 338692))
PEX5, PI4KA (HAO2; hydroxyacid oxidase 2 (long chain). This gene is one of three related genes that have 2-hydroxyacid oxidase activity. The encoded protein localizes to the peroxisome has the highest activity toward the substrate 2-hydroxypalmitate. Alternative splicing results in multiple transcript variants. [provided by RefSeq, Jul 2014] (NCBI Entrez Gene Database, 51179))
ELAVL1 (C3orf52; chromosome 3 open reading frame 52.  (NCBI Entrez Gene Database, 79669))
HNF4A, PTGDR, PTGDR2, UBC (ANKRD13C; ankyrin repeat domain 13C.  (NCBI Entrez Gene Database, 81573))
TERF1, TERF2 (KIAA2022; KIAA2022. An inversion on the X chromosome which disrupts this gene and a G-protein coupled purinergic receptor gene located in the pseudoautosomal region of the X chromosome has been linked to X linked mental retardation.[provided by RefSeq, Mar 2009] (NCBI Entrez Gene Database, 340533))
APP, ELAVL1 (C3orf33; chromosome 3 open reading frame 33.  (NCBI Entrez Gene Database, 285315))
APP, AKAP19, GRB2, NCK1, RALA (RALGPS1; Ral GEF with PH domain and SH3 binding motif 1.  (NCBI Entrez Gene Database, 9649))
UBC (CCDC144A; coiled-coil domain containing 144A.  (NCBI Entrez Gene Database, 9720))

Collection: Pathway Commons Protein-Protein Interactions
